# neutrophil extracellular trap

Organism: Mus musculus
Source: Gene Ontology annotations
Aspect: cellular component
Evidence codes: IEA electronic annotation; IMP mutant phenotype; ISO sequence orthology; ISS sequence or structural similarity

Extracellular microbicidal structure composed of nuclear chromatin, histones and granular antimicrobial proteins. Histones and several neutrophil granule proteins associated with the DNA framework damage entrapped microorganisms.

Genes annotated directly (2):
- Mpo (myeloperoxidase): is active in, ISO | located in, ISO | part of, ISS; IEA
- Elane (elastase, neutrophil expressed): is active in, IMP PMID:32045782; IEA; ISO

Identifier: GO:0140644
Parent terms: is a extracellular membraneless organelle
